Organism: Homo sapiens
Source: MSigDB 2026.2.Hs, Human Phenotype Ontology

Members (24):
ABCC8, ASXL3, COL11A1, COL2A1, ERI1, FBXW11, GDF5, GLI3, HOXA13, HOXD13, IHH, KCNJ11, KDM5B, KNSTRN, MECOM, NARS2, NOG, PIK3CD, SIN3A, SNRPN, TBX2, TBX3, TLK2, ZRSR2

Gene set: HP_ABNORMAL_4TH_FINGER_MORPHOLOGY
Abnormal 4th finger morphology
Exact source: HP:0004188
